Organism: Rattus norvegicus
Source: miEAA, KEGG mature

microRNAs (44):
- rno-miR-200a-3p
- rno-miR-384-5p
- rno-miR-30c-1-3p
- rno-miR-212-3p
- rno-miR-30c-5p
- rno-miR-216a-5p
- rno-miR-331-3p
- rno-miR-320-3p
- rno-miR-93-5p
- rno-miR-18a-5p
- rno-miR-181a-5p
- rno-miR-16-5p
- rno-miR-338-3p
- rno-miR-34a-5p
- rno-miR-99a-5p
- rno-miR-322-5p
- rno-miR-193b-3p
- rno-miR-21-5p
- rno-miR-26a-5p
- rno-miR-29a-3p
- rno-miR-499-5p
- rno-miR-30a-5p
- rno-miR-378a-3p
- rno-let-7a-5p
- rno-miR-144-3p
- rno-miR-26b-5p
- rno-miR-363-3p
- rno-miR-9a-5p
- rno-miR-129-5p
- rno-miR-206-3p
- rno-miR-1-3p
- rno-miR-19b-3p
- rno-miR-106b-5p
- rno-miR-351-5p
- rno-miR-214-3p
- rno-miR-7b
- rno-miR-34a-3p
- rno-miR-30b-5p
- rno-miR-290
- rno-miR-7a-5p
- rno-miR-494-3p
- rno-miR-652-3p
- rno-miR-21-3p
- rno-miR-132-3p

microRNA set: Breast cancer
